Set: HP_HYPERMOBILITY_OF_INTERPHALANGEAL_JOINTS
Species: Homo sapiens
Database: MSigDB 2026.2.Hs, Human Phenotype Ontology
Description: Hypermobility of interphalangeal joints. The ability of the interphalangeal joints to move beyond their normal range of motion. [https://orcid.org/0000-0002-0736-9199]
Exact source: HP:0005620

Members (6):
COL1A2, COL3A1, ECEL1, GON4L, PUF60, SP7
